Organism: Xenopus tropicalis
Source: Gene Ontology annotations
Aspect: cellular component
Evidence codes: IBA biological aspect of ancestor; IEA electronic annotation

Genes annotated directly (2):
- ssrp1 (structure specific recognition protein 1): part of, IBA
- supt16h (SPT16 homolog, facilitates chromatin remodeling subunit): part of, IEA; IBA

GO term: FACT complex
A histone chaperone complex that facilitates nucleosome disassembly and reassembly upon DNA or RNA polymerase passage.
Identifier: GO:0035101
Synonyms: Facilitates chromatin transcription complex
Parent terms: is a transcription elongation factor complex; part of chromatin
